LBX1 (ladybird homeobox 1)
Homo sapiens, ChEA3 tissue library, endocrine glands

Content: genes co-expressed with the factor in samples of this tissue

Co-expressed genes (300):
AC007272.3 RP13-210D15.4 GLUD1P6 RP11-157L3.6 TMEM202 IQCF5 ANTXRL FXYD6-FXYD2 RP11-702H23.2 C11orf97 MED28P7 NBPF4 CLDN34 ZP3RP PPP1R2P1 PGBD4P3 RP11-131M6.1 RBMY1A1 RP11-605P22.1 XX-FW81066F1.2 DEFB109B OR2C3 FAM236A OR5BT1P RP11-96A1.4
SCAMP1 TSSK1B ZNF705A TAS2R1 RP11-322N21.2 TP53TG3 DEFB109D TTC4P1 SLC25A24P1 RP5-905H7.10 IGHVII-44-2 ENPP7P3 ANKRD18DP RP11-408E5.4 RP11-1396O13.13 RP11-369J21.13 RP1-172N19.1 NOS2P2 TEX12 DNAJB8 OR3A3 RPL23AP1 AC096579.13 TRGV3 RP11-1221G12.2
OR6F1 RNF2P1 RNASE11 OR10R3P RP11-303G3.6 ADAM7 MRPL35P3 RP5-937E21.8 RP11-141C7.5 CYP4F25P RP11-23J9.6 DCAF8L2 RP11-402G3.3 COCH RP11-495P10.10 MT1X IFITM4P RP11-307F22.2 GUSBP8 TDH RPSAP65 PRSS51 FRG2KP BP-2171C21.2 CYP4A26P
RPSAP41 ATXN3L CTD-2547E10.6 RP11-382B18.5 RP11-403I13.4 RP13-210D15.9 RNY4P13 PFN1P6 DEFB109A CDR1 ULK4P1 OR52H2P C16orf82 CXorf51B OR10G2 IL21 RP11-266K4.1 ANKRD62P1 XXBAC-BPG32J3.20 RP11-73B2.6 PPP1R2B CAPN3 PARP4P3 RP11-645C24.4 TUBA3C
ENPP7P4 RP11-213G2.1 RP11-265D19.6 MAL2 DEFB131A RP11-794P6.2 TRGV2 BMS1P3 ZNF705EP FAM90A2P HCG27 RP11-204M4.2 MMP12 TMED11P RP11-403F21.4 DDN MICE RPS21P4 GREP1 CDIPTOSP AC243790.1 TRPC5OS AC098826.5 NUP210P3 GS1-259H13.13
MBL1P RNASE4 HSFY2 CD99P1 RP11-23J9.7 RP11-903H12.5 CFAP99 RP11-141C7.2 C1QTNF9B NBPF5P OR5AK2 PRB3 ALX3 AC092835.2 MIPEPP3 LDC1P RNASE2 RP11-123K3.4 CALML3 RP11-746M1.2 TSSK2 CCDC179 REP15 LA16C-306E5.2 RP11-741G21.1
ANTXRLP1 RP3-465N24.5 AC010547.9 ALG1L2 TRBV27 GUCY2C PPP1R2 ADGRG3 ZBTB32 UGT2B17 PTCHD3P1 RP11-55J15.2 RBBP4P2 BMS1P4 PLGLB2 RPL7P42 KIAA0040 CH17-472G23.1 PFN1P4 RP11-402G3.5 CST13P OR7E101P H3-4 SMURF2P1 MGAM2
CDRT15 PCBP2 CATSPERZ RP11-451G4.2 RP11-50E11.2 RP11-96L14.8 IFNG SLC25A24P2 RP11-15B24.3 RP11-104H15.12 ANOS2P ZNF512 TUBA3D RP11-249L12.1 CEACAM20 SAA2-SAA4 ACOT6 ADAM5 RP11-84A14.6 RP11-248C1.3 AC027682.1 RP11-1223D19.2 RP11-27I1.4 BMS1P21 IDI2
LMAN1L RP11-551L14.8 KIZ CTD-2666L21.1 GRIFIN RP11-508N22.9 RP11-64D22.5 RP11-343C2.7 RP11-146B14.1 HAPSTR1 KCNJ10 AC103563.4 CMTM2 ENPP7P1 RP11-368M16.7 VPS11 POLDIP2 CCPG1 LY6L TP53TG3D MCHR2 ADIPOQ ULK4P2 H3P4 RP11-262H14.11
FAM90A26 AC005779.2 C5orf67 ZNF518A RP11-206L10.8 ZCCHC18 IGHE TEX21P RP11-1223D19.1 KLRA1P DES RP11-322E11.6 PPP1R2P2 AC009120.3 NKAPP1 RP11-611O2.3 PDZK1P1 PFN1P3 GRIP2 SLC25A51P1 AC090958.5 AC007875.2 BMS1P7 CTD-2313N18.7 AGAP10P
RP11-295P9.13 RP13-33H18.1 PARGP1 ATP8A2P1 AC213203.1 CFAP47 RP11-392E22.5 TRBV11-1 AC131097.4 AC090774.2 RP11-574E24.3 ADAD2 TRGV1 STRIP1 HMGB1P35 VXN DPYS RP11-340E6.1 RP11-236F9.2 AC093724.2 GLUD1P2 XXBAC-BPG181B23.6 SYNM CTD-2285G11.1 CALHM6
UCHL3 RP4-777O23.3 RP11-815J4.6 ASCL5 RP11-553K23.2 RNASE12 OR6E1P RP11-43F13.1 TTC36 STAC3 RP11-119D9.4 MRLN SUGT1 SPINK7 PFN1P8 SVIL2P IGKJ2 SUGT1P3 PRIM2 BP-2189O9.2 ACSM5P1 ANG TRAJ53 SERTM2 SSPN
